SMYD3 (SET and MYND domain containing 3)
Homo sapiens, ChEA3 tissue library, adipose

Content: genes co-expressed with the factor in samples of this tissue

Co-expressed genes (300):
QSOX1, P4HA3, GALNT10, LRP12, MMP14, PTK7, GARS1, SPOCK1, CDH2, CBS, PLPP4, MTHFD1L, ALPK2, P4HA2, ENTPD7, COL5A1, CMKLR2, FKBP10, FAP, CLEC11A, FN1, CERCAM, ULBP2, RAB33A, P4HA1,
KDM5B, MTHFD2, CALU, BASP1, TGIF1, MEIS3, COL1A2, P3H3, CCDC74A, SLC22A15, EXT2, PCDHGB5, VDR, SEC24D, CKAP4, DEPDC7, PTGS1, MRC2, MFAP2, FRMD6, THBS2, PTTG1IP, IKBIP, FEZ1, TPBG,
P3H4, TLCD3A, GPX8, LIMS4, DDAH1, SH3BP4, MINAR1, PODNL1, MARS1, BCAT1, SLC2A10, CDH11, PYCR1, MBOAT2, MYDGF, PDE1C, P3H1, GPR176, MMP2, SCARF2, SORCS2, EVA1A, RAI14, SERPINH1, UCK2,
SNX25, HIF1A, VASN, OSTC, POPDC3, MICAL2, TENM3, SUGCT, NGF, DKK1, H1-9P, SESN2, LOXL3, LOX, TRAM2, ALDH18A1, COL16A1, KIF3C, IER3, B3GNT9, TMEM200A, PRKCA, VKORC1, ADAM12, PPIC,
CEMIP, THBS1, JAM3, ANTXR1, POGLUT2, PCDHGB4, ERCC2, ALDH1L2, TRPV4, REXO2, CCN1, GDF15, MYOF, YAP1P1, SLC35B2, NUDT11, DNAJC1, GLI2, NCS1, CHAC1, SLC38A2, ADM2, CTH, STT3A, ULBP1,
ARMCX2, C8orf88, FHL3, NREP, MARCKS, TNFRSF12A, TPST1, ELOVL4, PSMD4P1, CHPF2, CPLANE2, TMEM263, SEC61A1, WIPI1, PAPPA2, NALCN, CREB3L1, TMED3, BAX, PLOD1, HSPA13, MOXD1, FIBCD1, ZSWIM4, PAPSS2,
RCN3, YIPF5, SLC7A1, PPIB, KCTD17, YARS1, MORN4, SPHK1, KCNK2, XPOT, TSPAN5, RAB34, RAB32, MARCHF4, RAB23, CCL26, CNN2, SLC9A7P1, CCDC136, ELK1, MINPP1, EMILIN1, OPCML, WNT5A, LRRC42,
DRAM1, GRAMD2B, HTR2A, MORF4L2, C9orf50, NAT14, SHMT2, KIF26B, SLC6A9, SLC12A8, BRSK1, LRRC8E, ZNF668, RPL29P19, FAS, TXNRD1, TOR1A, SSTR1, DDOST, SLC3A2, ARSB, PAPPA, HAGHL, LMAN1, FGF7,
UBE2Z, PLIN3, P4HB, SERPINE2, MSANTD3, SNX24, FLNC, TXNDC5, VEPH1, LOXL2, ARNT2, SMPD1, HOMER1, ATP8B2, LMO7, LAYN, NT5DC2, GBA1, PDIA5, WASF1, POLR3D, PDLIM4, RGS7, PDLIM7, MARVELD1,
EFEMP2, TIMP1, TUSC3, TPM4, HEPH, IGF2BP2, ZFP69B, MYO1E, RP11-196G11.1, FBN1, RUNX2, ADAMTS2, SSR3, GSDME, ASNS, PIP5K1A, TPM2, ZNF497, ASB1, COL1A1, INHBA, BGN, STC2, KCNE4, EXT1,
WEE1, COPB2, ARF4, SLC38A1, PRELID3A, LACC1, ADAM19, ITPRIP, B4GALT4, ITGA11, GSTO1, CCDC8, NNMT, PCDHGA11, PRDX4, PLOD3, PRSS23, COL3A1, AP4E1, SLC16A3, NTNG2, EPRS1, DZIP1, OSBPL3, DNAJC12,
CLCF1, MEX3B, ROR2, IFI27L2, MAP1A, RAB11FIP5, SLC31A1, DACT1, CLSTN1, ZMAT3, AFAP1, PDLIM2, FKBP14, COL5A2, TLCD5, DCBLD1, PRAF2, ARSJ, FAM114A1, IER5L, APCDD1L, TMEM39A, CHST14, ABC14-864958H18.2, GOLM1
